Gene set: ZNF488 human tf ARCHS4 coexpression
Species: Homo sapiens
Database: Enrichr library ARCHS4 TFs Coexp
Set type: genes whose expression correlates most with the named gene across public RNA-seq samples
Resource: http://amp.pharm.mssm.edu/archs4

Genes (299):
B3GAT1, GPR37L1, PKP4, SOWAHA, SPTBN4, ARNT2, NTSR2, RIMS3, SLC25A18, CDHR5, FBXO2, CTNND2, SYNGR1, PEBP1, ACE2, UNC5A, TEF, STMN3, SLC5A1, KLC2, THRA, CABP1, DGAT1, TMEM59L, TMOD2,
DAB2IP, ERMN, DDN, SHC3, LYNX1, OLIG1, RAB3A, CPO, SNPH, CNTNAP4, BRSK2, DCTN1, MEP1B, GDF1, CADM3, TMEM253, HPCAL4, AIF1L, CKMT1B, HCN2, PDZD4, ITPK1, PHYHIP, SYN1, ATP2B2,
PTGDS, CA11, SYP, GUCA2A, CDHR2, GABBR1, DLGAP1, LGI3, C1orf115, ADAM11, PAQR6, CHRM1, PAQR4, RAPGEF5, ARHGAP23, ATP1A1, CHN1, CSPG5, FAIM2, RUNDC3A, ASPHD1, AOC1, RASGRF1, TUBB4A, APLP1,
MMD2, ZDHHC22, MAPK4, TMEM144, OLFM1, RAB11FIP4, NFASC, PLXNB3, CADM4, LRIG1, MISP, SEPTIN8, MTSS2, TPRN, NRXN2, NPTXR, AMN, PLEKHB1, RP5-1187M17.10, DBNDD2, SORT1, ERICH4, SRCIN1, KCNJ9, TTYH2,
PPP2R2C, SLC6A7, LMTK3, SLC12A5, BCAS1, XPNPEP2, GRIN2C, LHPP, TPPP, TMEM235, PCDHGC3, GAS7, C1QL1, CAMK2A, CASKIN1, PLP1, TTBK1, SNAP25, PRKAR1B, PRAP1, SULT4A1, STX1B, ITM2C, KIF5A, MEP1A,
FGF1, MTURN, ADAM22, PRKCZ, GRIN1, ABCG2, USH1C, ATP2B3, SV2B, GALNT13, GPR37, ENPEP, GJC2, NCDN, DNAJB2, KCNA2, CPLX1, UGT8, GABRD, RAPGEFL1, LRP4, TMEM151B, FAM168A, ADORA1, RPH3A,
MOG, AL365181.1, GUCA2B, SLC17A7, ASPNAT, GFAP, ADGRL1, ADCYAP1R1, SLC5A11, ATP1B2, SCAMP5, MYO1A, KCNH3, UNC13A, SNCB, CACNG7, ADGRB2, CRYAB, SLC10A2, NACC2, BSN, FA2H, CDK18, MAP1A, IGSF8,
TOM1L2, NCS1, IQSEC2, CCK, TMEM151A, PACS2, SLC6A17, IQSEC3, SLC7A9, ATP1A3, HSPA2, VXN, PSD, HAPLN4, FAM163B, SOX8, SEPTIN4, ADGRB1, TNR, DNM1, MT3, KCNJ4, NYAP1, ARHGAP21, CERS1,
CAMKK2, CLIP3, HIP1R, SLC25A23, RIMS4, CALM3, CNP, OLIG2, TMEM278, DIRAS2, NXPH3, CLSTN1, RAB6B, JPH4, HAPLN2, KCNIP3, JPH3, ZCCHC24, KCNQ2, GDI1, STXBP1, CLIP2, DAAM2, CNDP1, AC092066.6,
VSNL1, DDR1, SPARCL1, AGAP1, DSCAML1, ARHGEF25, QDPR, PHF24, MOBP, SLAIN1, DNAJC6, CCL25, GNA11, NDRG2, DLG4, KLK6, BCAN, LMTK1, CARNS1, ELFN2, KNDC1, FAM131B, PACSIN1, KCNJ10, PNMA8B,
COBL, KIF1A, KBTBD11, NDRG4, CPLX2, GNAO1, MBP, CNTNAP1, GABRA1, PLCB3, MAP6D1, PRR18, SYN2, TSC22D4, PLEKHH1, RAP1GAP, NECTIN1, NGEF, PMP2, NPTX1, SLC22A17, FMNL2, MGAT3, MYRF, GIT1,
MAG, DPEP1, AC007325.2, CHADL, ABCA2, MOGAT2, CERCAM, BRSK1, MAPK8IP1, APP, OPALIN, SLC8A2, LLGL1, CEND1, NAP1L2, EFHD1, AK5, SCD5, ARHGEF4, MAPK8IP2, SLC6A19, PSD2, C17orf78, ALDOB
